# Frontonasal dysplasia-severe microphthalmia-severe facial clefting syndrome

Organism: Homo sapiens
Source: Orphanet rare diseases and associated genes

Frontonasal dysplasia-severe microphthalmia-severe facial clefting syndrome is a rare, genetic, orofacial clefting malformation syndrome characterized by severe frontonasal dysplasia with complete cleft palate, facial cleft, extreme microphtalmia and hypertelorism, frequently associated with eyelid colobomata, sparse or absent eyelashes/eyebrows, wide nasal bridge with hypoplastic alae nasi, low-set, posteriorly rotated ears and caudal appendage in the sacral region.

Associated genes (1):
- ALX1 (ALX homeobox 1): disease-causing germline mutation(s) (loss of function), PMID:20451171

Identifier: ORPHA:306542
Parent terms: is a Frontonasal dysplasia; is a Branchial arch or oral-acral syndrome; is a Orofacial clefting syndrome; is a Genetic branchial arch or oral-acral syndrome
